# abolished protein localization to heterochromatin at centromere outer repeat

Organism: Schizosaccharomyces pombe
Source: PomBase single-locus phenotype annotations

A cell phenotype observed in the vegetative growth phase of the life cycle in which the localization of a protein to heterochromatin at centromere outer repeat regions does not occur.

Genes whose perturbation gives this phenotype (9):
- raf2 (CLRC ubiquitin ligase complex subunit Raf2): raf2delta (deletion, Chromatin immunoprecipitation experiment) PMID:34010645
- chp1 (heterochromatin (HP1) family chromodomain protein Chp1): chp1delta (deletion, Chromatin immunoprecipitation experiment) PMID:34010645
- clr3 (class 2 histone deacetylase Clr3): clr3delta (deletion, Chromatin immunoprecipitation experiment) PMID:19111658
- ago1 (argonaute): ago1delta (deletion, Chromatin immunoprecipitation experiment) PMID:34010645
- cnp1 (centromere-specific histone H3 CENP-A): cnp1-1 (amino_acid_mutation, Not assayed or wild type, Chromatin immunoprecipitation experiment) PMID:28904333
- raf1 (CLRC ubiquitin ligase complex WD repeat subunit Raf1/Dos1): raf1delta (deletion, Chromatin immunoprecipitation experiment) PMID:34010645
- rik1 (CLRC ubiquitin ligase complex WD repeat protein Rik1): rik1delta (deletion, Chromatin immunoprecipitation experiment) PMID:34010645
- clr4 (histone lysine H3-K9 methyltransferase (Suv39) Clr4): clr4-3FA (amino_acid_mutation, Not assayed or wild type, Chromatin immunoprecipitation experiment) PMID:34010645; clr4-Y451N (amino_acid_mutation, Not assayed or wild type, Chromatin immunoprecipitation experiment) PMID:27648579
- dcr1 (dicer): dcr1delta (deletion, Chromatin immunoprecipitation experiment) PMID:34010645

Identifier: FYPO:0005850
Synonyms: abolished protein localisation to chromatin at centromere outer repeat; abolished protein localisation to heterochromatin at centromere outer repeat; abolished protein localization at centromere otr; abolished protein localization at centromeric outer repeat region; abolished protein localization to centromere outer repeat heterochromatin; abolished protein localization to chromatin at centromere otr
Parent terms: is a abolished protein localization to pericentric heterochromatin during vegetative growth
